Set: Butabarbital
Species: Homo sapiens
Database: Harmonizome dataset HMDB Metabolites of Enzymes
Description: A barbiturate that has formula C10H16N2O3. (Chemical Entities of Biological Interest Ontology, CHEBI_3228)
Link: http://www.hmdb.ca/metabolites/HMDB14382
Set type: metabolite
Association: protein-metabolite associations by manual literature curation
Measurement: association by literature curation

Genes (8):
GABRA1, GABRA2, GABRA3, GABRA4, GABRA5, GABRA6, GRIA2, GRIK2
